Organism: Homo sapiens
Source: Harmonizome dataset Rummagene Transcription Factor Associations 2026
Set type: transcription factor
Association: gene-transcription factor associations from automated text-mining of biomedical literature
Measurement: association by text-mining

Genes (11):
- SPHKAP (SPHK1 interactor, AKAP domain containing)
- TBX22 (T-box transcription factor 22)
- ZNF831 (zinc finger protein 831)
- USP29 (ubiquitin specific peptidase 29)
- ZNF423 (zinc finger protein 423)
- TMEM200A (transmembrane protein 200A)
- TKTL2 (transketolase like 2)
- ZNF521 (zinc finger protein 521)
- RP1 (RP1 axonemal microtubule associated)
- TP53 (tumor protein p53)
- TP63 (tumor protein p63)

Gene set: PMC11233972-mmc1.pdf-3-TP53_TP53
Study: PMC11233972
